GO term: L-lysine catabolic process
Species: Homo sapiens
Database: Gene Ontology annotations
Description: The chemical reactions and pathways resulting in the breakdown of L-lysine.
Identifier: GO:0019477
Synonyms: L-lysine breakdown; L-lysine catabolism; L-lysine degradation
Parent terms: is a amino acid catabolic process; is a proteinogenic amino acid catabolic process
Aspect: biological process
Evidence codes: IBA biological aspect of ancestor; IDA direct assay; IEA electronic annotation; IMP mutant phenotype; TAS traceable author statement

Genes annotated directly (11):
- AADAT (aminoadipate aminotransferase): involved in, IEA
- AASS (aminoadipate-semialdehyde synthase): involved in, IMP PMID:10775527; IBA; IEA
- ALDH7A1 (aldehyde dehydrogenase 7 family member A1): involved in, IMP PMID:16491085; IMP PMID:36225138; IEA
- CRYM (crystallin mu): involved in, TAS; IEA
- DHTKD1 (dehydrogenase E1 and transketolase domain containing 1): involved in, IEA
- DLD (dihydrolipoamide dehydrogenase): involved in, IMP PMID:37701333
- ECHS1 (enoyl-CoA hydratase, short chain 1): involved in, IMP PMID:37198486
- GCDH (glutaryl-CoA dehydrogenase): involved in, IMP PMID:37198486; IEA
- HYKK (hydroxylysine kinase): involved in, TAS
- PIPOX (pipecolic acid and sarcosine oxidase): involved in, IDA PMID:10642506; TAS; IBA; IEA
- SLC25A21 (solute carrier family 25 member 21): involved in, TAS
